# ER to Golgi vesicle-mediated transport (GO:0006888)

Organism: Caenorhabditis elegans
Source: WormEnrichr library Coexpression Predicted GO Biological Process 2018
Set type: genes predicted for the term from their co-expression with genes already linked to it

Genes (112):
cogc-5, R03E9.2, drr-2, haf-6, odr-4, let-268, lpr-4, dpy-2, rfgp-2, arx-1, T09F5.1, odr-8, srf-3, coq-5, dpy-18, ebp-1, let-4, ZK858.6, bus-17, erd-2.1, imp-2, stt-3, algn-8, let-754, pdi-3,
vacl-14, tmem-208, algn-7, psme-3, B0205.4, nepr-1, mlc-5, uba-5, copg-1, sphk-1, let-92, ntl-9, fdps-1, pdi-2, mrps-15, fce-1, copd-1, ces-1, zipt-11, erfa-3, ubh-4, D1005.2, hlh-14, mig-23, cogc-4,
tag-123, tbc-3, sec-61.G, rfth-1, ttr-52, trpp-6, arx-4, tpst-1, natb-1, ntp-1, bus-18, slc-36.1, dpy-11, rab-11.1, Y41D4A.4, ham-1, pst-1, gna-1, sec-61.A, lpr-6, swt-4, fntb-1, plpp-1.3, F11A10.6, T04B8.5,
gfl-1, C43E11.9, fars-1, hut-1, W09D10.5, cope-1, nra-2, pph-4.1, pgap-2, lgc-27, fecl-1, ZK686.3, cogc-6, acn-1, unc-50, clh-5, hyl-1, dnj-1, F30F8.9, copa-1, unc-39, nhr-23, rpt-1, sqv-7, moc-1,
nstp-10, sgt-1, pst-2, gly-3, cni-1, manf-1, acl-11, fitm-2, cht-4, dpm-1, cdkr-3, lgl-1
